Disease: Ruijs-Aalfs syndrome
Species: Rattus norvegicus
Database: Alliance of Genome Resources disease annotations
Description: A syndrome characterized by genomic instability and susceptibility toward early onset hepatocellular carcinoma that has material basis in homozygous or compound heterozygous mutation in SPRTN on 1q42.2.
Identifier: DOID:0111264
Synonyms: progeroid features-hepatocellular carcinoma predisposition syndrome; RJALS
Parent terms: is a autosomal recessive disease; is a syndrome; is a progeria; is a hepatocellular carcinoma; is a Genomic Instability; is a Growth Disorders
Evidence codes: IEA electronic annotation

Associated genes (1):
- Sprtn (SprT-like N-terminal domain): implicated via orthology, IEA based on SPRTN (Hsa)
